microRNA set: negative regulation of cellular response to insulin stimulus (GO:1900077)
Species: Homo sapiens
Database: miEAA, GO Annotations mature

microRNAs (2):
- hsa-miR-195-5p
- hsa-miR-15b-5p
